GO term: oxidation-dependent protein catabolic process
Species: Homo sapiens
Database: Gene Ontology annotations
Description: The chemical reactions and pathways resulting in the breakdown of a protein or peptide by hydrolysis of its peptide bonds, initiated by the oxidation of one or more amino acid residues in the protein.
Identifier: GO:0070407
Synonyms: oxidation-dependent protein breakdown; oxidation-dependent protein catabolism; oxidation-dependent protein degradation; oxidation-dependent proteolysis; oxidized protein catabolic process
Parent terms: is a modification-dependent protein catabolic process
Aspect: biological process
Evidence codes: IEA electronic annotation; IMP mutant phenotype

Genes annotated directly (1):
- LONP1 (lon peptidase 1, mitochondrial): involved in, IMP PMID:12198491; IEA
